Organism: Homo sapiens
Source: Gene Ontology annotations
Aspect: biological process
Evidence codes: IDA direct assay; IMP mutant phenotype

Genes annotated directly (6):
- HLA-A (major histocompatibility complex, class I, A): involved in, IDA (occurs in T cell) PMID:18502829; IDA PMID:8839770
- HLA-B (major histocompatibility complex, class I, B): involved in, IDA (occurs in T cell) PMID:18502829; IDA PMID:2784569; IDA PMID:8046333
- HLA-E (major histocompatibility complex, class I, E): involved in, IDA PMID:25631937; IDA PMID:9754572
- HLA-G (major histocompatibility complex, class I, G): involved in, IDA PMID:11290782
- SERPINB4 (serpin family B member 4): involved in, IMP PMID:21857942
- SERPINB9 (serpin family B member 9): involved in, IMP PMID:21795594

Shown not to apply (1):
- HLA-A : involved in, IDA PMID:18502829

GO term: protection from natural killer cell mediated cytotoxicity
The process of protecting a cell from natural killer cell mediated cytotoxicity.
Identifier: GO:0042270
Synonyms: protection from natural killer cell mediated cell death; protection from natural killer cell mediated cell killing; protection from NK cell mediated cell death; protection from NK cell mediated cell killing; protection from NK cell mediated cytotoxicity
Parent terms: is a negative regulation of natural killer cell mediated cytotoxicity
